# Abnormal Myocardium Layer Morphology MP:0005329

Organism: Mus musculus
Source: Enrichr library MGI Mammalian Phenotype Level 4 2024
Set type: genes associated with a phenotype
Resource: http://www.informatics.jax.org/

Genes (84):
A1cf, Acvrl1, Aldh1a2, Alpk3, Por, Asxl3, Baz1b, Calcrl, Cap2, Casp8, Cav1, Cdh2, Cdk13, Cisd2, Clu, Col1a1, Ctsl, Cxadr, Des, Efnb2, Erbb3, Fadd, Fas, Fkbp1a, Gja1,
Hadha, Hdac2, Hey2, Hic2, Hif1a, Hif3a, Hmga1, Hopx, Hspb8, Hspg2, Idua, Igf2r, Jarid2, Large1, Ldb3, Lepr, Map3k3, Mapk8, Mapk9, Mb, Mest, Mir1a-2, Mir208a, Myh6, Myo18b,
Naca, Ncoa6, Nf1, Ngf, Nkx2-5, Nos2, Notch1, Npr1, Nrg1, Pdpn, Pkp2, Pmm2, Pnpla2, Ppara, Ppp1r13l, Prkca, Qki, Rap1gds1, Rb1cc1, Rbpj, Rcan1, Rxra, Setd5, Sgsh, Slc8a1,
Sptb, Srsf10, Sufu, Tgfb2, Tnni3, Ttn, Ube4b, Vcam1, Xirp1
